Organism: Homo sapiens
Source: Harmonizome dataset TargetScan Predicted Conserved microRNA Targets
Set type: microRNA
Association: target gene-microRNA associations predicted using conserved miRNA seed sequences
Measurement: association by computational motif search

Genes (719):
PDXDC1, TRIM71, SUN1, MARK1, GOLGA5, BRWD1, PI4K2B, SYDE2, PROX1, BPNT2, PKP4, ADAM9, STXBP5L, PLEKHA8, ERMP1, ELOVL4, PPP4R3A, TOX, FAT4, LANCL1, ZNF12, CCDC169, PHACTR3, UBR2, LACTB,
BIN2, RALGPS2, ATL2, ZNF831, RBAK, ACOT13, ARID3A, PCTP, APC, CCNC, CBLL1, MIMS2, CECR2, RLIG1, DUS1L, JADE3, GRB10, PRKRA, STARD13, FGFR2, CCR2, ZFP62, RTL8B, TMEM87A, TMEM168,
DLG2, LACC1, SLC6A14, RBM24, ECE1, AMER2, LANCL3, TTPA, CCBE1, TPM4, HNF4G, ADAMTS14, SLC4A9, ALX3, HPS6, C19orf38, SLC39A9, LFNG, FLVCR2, SLC39A11, GRHL1, CMTR2, HOXD1, SLC17A8, SLC4A10,
ABCC5, MCL1, PPAT, WARS1, GLS, ENPP1, CYP24A1, GXYLT1, ZNF281, SLCO3A1, CCNJ, LGI2, RGMB, ZSWIM4, CLDN22, FOXQ1, ST8SIA3, MAP3K1, RFXANK, LDAH, TRIB2, CDH5, MYT1, CLTC, KIF1B,
DDX5, MGAT4A, SBNO1, LPAR4, SEC14L2, CDK19, RFX5, PEAK1, ARCN1, ZKSCAN5, DLGAP1, RUFY3, RND2, TMCC2, STIMATE, CASZ1, TNPO2, ZNF697, NRG3, NCAM2, TAF5L, STX18, KDM4C, BCAN, CRB2,
SLC4A8, RTN4, UNC5C, FMR1, ABCC4, VPS4B, SEL1L, FBXL19, ESRRG, EPHA4, CCDC126, CPSF6, SLC35A4, TTC7A, SRSF6, ANGPT2, SH3TC2, SLC68A1, RASSF3, FAM174B, SCRT2, RASL10B, INTS7, PGRMC2, TAF4B,
ASB4, SYVN1, EIF2B5, PCSK7, ELAVL1, NEU1, QSOX2, GFUS, IRF4, AASS, NIPAL4, ZNF792, ABTB1, CGN, KLHL6, ZNF304, VPS37B, MAP3K11, GPATCH8, MIGA1, SLC39A7, NEMP1, CORO2B, SERTAD3, STX6,
SHTN1, RYR2, PPP2CA, HDGF, FGF14, MBD1, SLC24A2, ZSWIM6, RIT1, CELSR2, KNOP1, HDDC3, DAZAP2, LRFN2, HCN1, TNFAIP3, UBN1, SH2B3, ENPEP, ZBTB37, HADHB, BCL2L2, CPM, ZNF385A, CACNB3,
NUP210, ZNF236, ELAC2, KLF16, PCNX1, ZNF624, FUT4, ANPEP, ZNF250, ATP2B3, HNRNPA3, MAP3K3, SPSB4, PLAGL1, LINC03122, VSIR, ASXL2, ZSCAN29, PCDH7, DRAM2, RASAL2, PDLIM4, SCN5A, DIS3, SPEG,
TMEM135, TMEM132E, CEP128, DUSP6, SH3BP5L, BRSK2, SCARA5, CCNJL, FUT1, FBXO27, ACTMAP, TNFRSF1B, TMPRSS13, NIP7, SUV39H1, IKZF3, EPC2, ARHGEF39, GTPBP2, UCK2, UBR7, GJC1, WDR1, TMEM201, RAB40C,
NEDD9, GLTP, ACSS1, MFHAS1, TACC2, ZCCHC8, LAMA4, SWSAP1, ZSWIM3, IER3IP1, USP38, ZDHHC7, GK5, GAB4, RBM20, TMEM170B, SVIP, ANO1, OSBPL9, SOX21, ICE2, ATG4A, CBFB, TSPAN12, DNAJC14,
PSTPIP2, SLC71A2, SMAP2, DOCK3, LCORL, OGFR, BRWD3, TXNRD1, TNS4, KCTD15, M6PR, CCDC47, LURAP1L, DHX33, TBC1D8B, ARHGEF26, SMAD2, TNFSF4, TPP1, TUBG1, AKAP1, TEAD2, TDG, PPARA, DUSP7,
APBA1, FSTL5, ZSWIM5, ORC2, BHLHE41, RASGEF1A, LIPA, RNF144A, SLITRK6, ELOA, POU3F2, TSTD2, DCAF12, CACNB2, SEMA4D, ARID3B, HINFP, PHF20, TUBA1A, EMSY, PGP, SRF, ST6GALNAC6, TENT5A, LONRF2,
EVA1A, FBXW4, IPMK, CLDN12, ARHGEF38, PPP1R37, UBASH3B, ZBTB44, ATXN3, SRGAP2, PLCB3, MOB3B, NHSL3, ZBTB11, TMED9, FAM234B, LRP3, ACER2, FOXD2, PPT1, ST18, ARHGEF11, PHF20L1, GAB2, TOR2A,
RAPGEF5, ST6GAL1, ZC3H7B, RGL1, C3orf62, SNX20, LBH, NUMBL, TET3, PSMB2, PPM1H, TRIL, BCL2, PGCKA1, ELMO2, ACAP2, SSTR3, RAPGEFL1, XKRX, SANBR, GCNT1, RAB6B, C6orf47, TNPO1, COL19A1,
NXF1, AK4, COL4A4, FLOT2, VAV3, SMG1, QKI, SLC23A2, TAF9B, SNX18, LASP1, ANAPC16, MOCS1, PDCD4, SLC46A3, TK2, KLF13, FOXA2, SPTB, SEMA4C, ZNF148, HCN3, KLF3, SCARB1, TGFBR1,
ABHD6, ACVR2B, EIF1AD, ADCYAP1R1, ASB7, TMEM178B, ATAT1, PIK3CD, CDC42SE1, VCP, FKBP2, POU2F2, BAZ2B, HNRNPA1, REEP3, BAG4, ERCC6, UBE2R2, NCAM1, ZDHHC9, SOX11, DESI1, GAS2L1, CDS2, ARK2N,
EDEM1, MAPK12, GNAI3, KATNIP, KDM7A, CHTF8, MRPS14, PHF8, NFASC, PI4KB, SLC46A1, SASH1, HYCC2, GALNT14, SMARCD2, XYLT2, TET2, TMEM151B, CGREF1, ZBTB8A, DNAL4, FRAS1, DDX3X, ARHGAP42, TENM4,
TSEN54, RABL6, NRXN1, SAMD10, GLB1L2, MAN1B1, PPP1R9B, VDR, LRRC10B, MLEC, C1QTNF2, YWHAZ, URM1, CACNA1C, BAHCC1, ACHE, MINK1, SPRY3, ZFYVE1, INO80D, DAB2IP, TRPS1, MSI1, ADAMTS4, SEPSECS,
RAB14, HIPK2, TGOLN2, MEF2D, SERPINF2, YES1, CREB1, GIPC1, DPYSL4, HCN4, ZNF704, CAMSAP3, C1orf210, PGAP3, E2F2, VAV2, TBC1D1, EIF5, EBF4, ARFGEF3, SIRAL2, CEP68, CORO2A, BEND3, MYO1E,
NSL1, P4HB, MAP3K13, ANKRD13C, PTAR1, APBB1, ATXN7, MAP2K7, JUP, B4GALT6, CLIP3, NKAPD1, TOMM40, CTDSP2, RABEP2, BMPR1B, CDC42BPG, MGA, RMND5A, ARHGAP26, ESRRA, ANKRD50, UBE2G1, ACVRL1, CHM,
DUSP3, USP2, LIN28A, SORCS2, DGKZ, YOD1, PODXL, FOXK2, RETREG2, TRIM7, ADAMTS15, GGA2, DOK6, TAFAZZIN, UBE3C, ZNF691, ACACB, DPF2, TYSND1, EPOP, PIK3C2B, SMAD4, HK2, NALF2, CASP2,
DCP1A, PPME1, NR5A2, PRKAA2, MAF, PDE7B, STAT3, CCDC88A, NCKAP5L, TGIF2, TMEM26, NCAN, SRRM3, AKT3, ZNF518A, CYYR1, DIRAS1, JADE2, IST1, RAP1GAP2, IKZF4, RHOBTB2, RBM38, BAK1, LCLAT1,
NAA40, GRK3, PMM2, SMURF1, SNX27, MTR, DAGLA, KCNQ4, RUSC2, KCNIP3, OLFML2A, ZBTB43, UBE3B, TSHZ2, ENAH, ZNRF3, CLCN5, SNTB2, ANKRD33B, VCPIP1, SEPTIN11, SLC6A17, ZDHHC20, ST8SIA4, BBC3,
SEMA4B, AKT1S1, KMT5C, HOXD9, DIO2, SGSM2, ATP6V0A1, ABL1, USP46, LIF, NECAB3, LPP, SOCS4, HOXB3, TAOK1, FOXN3, LRRC55, LCOR, PELI2, KDM4B, TLE3, ULK3, LOXL1, SESTD1, MYO18A,
C10orf105, BACH1, CACNG2, NIBAN2, UBE2L3, CDR2L, KCNA1, LRP4, ZBTB7B, MTMR3, SLC39A13, ARNT2, ZBTB38, TMEM120B, NHS, AGO4, BAZ2A, BMF, LSM8, JMY, KLHL24, RAB3D, POU2F1, DTX4, TSPAN14,
PRTG, KIF21B, LIN28B, SP1, VANGL1, CYTH1, RORA, AREL1, SZRD1, TNS1, NCLN, INSR, ONECUT2, DNAJB2, FNDC3B, PAFAH1B1, YIPF6, TRAF6, VPS36, TMBIM6, NKIRAS2, PLXDC1, MASP1, PTPRJ, KCNK10,
RIMBP2, EFCAB14, SPOCK2, DLG3, E2F3, SP7, ACVR1C, MAPK1IP1L, EAF1, VPS53, PDK3, SETD7, SLC8A2, NOL4L, LYPD6, SCRT1, MIDEAS, NOS1AP, PARM1, HIC2, CPEB4, CDHR3, NFIB, RAB22A, SGPL1,
PTGIS, NAV1, RNF222, TP53INP1, RYBP, ELL, CACNB1, NIPA1, RNF44, CRAMP1, ZBTB34, VAX1, MXD4, SCN2B, ZNF664, ATXN1, SCN4B, ETS1, ZNF395

Gene set: hsa-miR-670
microRNA 670. microRNAs (miRNAs) are short (20-24 nt) non-coding RNAs that are involved in post-transcriptional regulation of gene expression in multicellular organisms by affecting both the stability and translation of mRNAs. miRNAs are transcribed by RNA polymerase II as part of capped and polyadenylated primary transcripts (pri-miRNAs) that can be either protein-coding or non-coding. The primary transcript is cleaved by the Drosha ribonuclease III enzyme to produce an approximately 70-nt stem-loop precursor miRNA (pre-miRNA), which is further cleaved by the cytoplasmic Dicer ribonuclease to generate the mature miRNA and antisense miRNA star (miRNA*) products. The mature miRNA is incorporated into a RNA-induced silencing complex (RISC), which recognizes target mRNAs through imperfect base pairing with the miRNA and most commonly results in translational inhibition or destabilization of the target mRNA. The RefSeq represents the predicted microRNA stem-loop. [provided by RefSeq, Sep 2009] (NCBI Entrez Gene Database, 100313777)
Link: http://www.targetscan.org/cgi-bin/targetscan/vert_70/targetscan.cgi?mirg=hsa-miR-670
